Cell type: Adipocyte progenitor cell, Muscle
Species: Mus musculus
Database: CellMarker 2.0
Papers: Age-related decline of interferon-gamma responses in macrophage impairs satellite cell proliferation and regeneration. Journal of cachexia, sarcopenia and muscle 2020 (PMID 32725722)
Tissue: Muscle
Condition: normal

Marker genes (2):
- Ly6a (lymphocyte antigen 6 family member A): experiment (PMID 32725722)
- Pdgfra (platelet derived growth factor receptor, alpha polypeptide): experiment (PMID 32725722)
